Organism: Danio rerio
Source: ZFIN single-gene phenotypes, by affected structure or process
Aspect: zebrafish anatomy
Further genes annotated only to more specific terms: 2088

Genes whose perturbation gives this phenotype (6):
- bsx (brain specific homeobox): (lacks all parts of type epiphysis) bsx<m1376/m1376> (AB/TL) ZDB-PUB-220308-6
- hes4 (hes family bHLH transcription factor 4): (decreased functionality) her9<uky2/uky2> ZDB-PUB-200711-8
- lrp2a (low density lipoprotein receptor-related protein 2a): (decreased functionality) lrp2a<mw1/mw1> ZDB-PUB-110706-13
- mob4 (MOB family member 4, phocein): (lacks all parts of type cranial nerve II) mob4<pc43/pc43>; rw021Tg ZDB-PUB-220624-17
- slc45a2 (solute carrier family 45 member 2): (decreased functionality) slc45a2<tnr52/tnr52> ZDB-PUB-121206-42; (decreased functionality) slc45a2<b4/b4> ZDB-PUB-121206-42
- srrm3 (serine/arginine repetitive matrix 3): (decreased functionality) srrm3<crg3/crg3> ZDB-PUB-220722-6

Phenotype: visual system
Sensory system responsible for the perception of light.
Identifier: ZFA:0001127
Parent terms: is a sensory system
Child terms with annotated genes: epiphysis (21); eye (2083)
